Set: Facial Hemangioma
Species: Homo sapiens
Database: Harmonizome dataset DisGeNET Gene-Phenotype Associations
Description: Hemangioma, a benign tumor of the vascular endothelial cells, occurring in the face. (Human Phenotype Ontology, HP_0000329)
Link: https://www.disgenet.org/browser/0/1/0/C1861443
Set type: phenotype
Association: gene-phenotype associations curated from genetic association studies
Measurement: genetic association by data aggregation from genome-wide association and other genetic association studies

Genes (9):
ASXL1, CCDC22, GNA14, GNAQ, PACS1, RFT1, SETBP1, STAC3, WASHC5
